# X-linked dominant hypophosphatemic rickets

Organism: Homo sapiens
Source: GenCC gene-disease validity submissions

Genes (1):
- PHEX (phosphate regulating endopeptidase X-linked): definitive (x-linked, ClinGen) PMID:188049 PMID:19219621; definitive (x-linked, Illumina) PMID:188049 PMID:1502829; strong (x-linked, Labcorp Genetics (formerly Invitae)) PMID:9077527 PMID:9097956; supportive (x-linked, Orphanet) PMID:22319799; 2 more

Identifier: MONDO:0010619
